# hsa-miR-3117-5p

Organism: Homo sapiens
Source: Harmonizome dataset TargetScan Predicted Nonconserved microRNA Targets
Set type: microRNA
Association: target gene-microRNA associations predicted using nonconserved miRNA seed sequences
Measurement: association by computational motif search

Genes (260):
VRK2 TRIM43B FASTKD3 ZNF235 H3-5 TRIM43 DPYD HDAC9 ARMCX3 ADAM22 STAT5B ADSS1 SLC16A1 LINC03122 ATP5MC3 EIF3H BTBD1 TLK1 ZIC4 RTN4IP1 ARL8A IL36G ATAD5 PGM2 FAM91A1
POF1B VAMP7 CPOX SCEL PCDHB5 PCCA RAB33B MRPS6 ZNF500 SLC10A7 MEP1A OR4K1 PHF6 CYP19A1 OR9Q1 C9orf152 RIT1 POC1B-GALNT4 ZNF365 VTA1 ZNF420 ZNF587B SRP72 INPP4A GALNT4
RGS5 CDS1 CXCL17 GALNTL5 LYPD5 UGDH CHUK FRAS1 F5 FAM177A1 NDUFA5 SGCD RCHY1 KIF14 ODF2L SLC16A7 RHPN2 STRADB GPAT3 AHI1 TTF2 YY2 GALNT12 RECQL5 ZNF43
BRAP SMIM8 ZNF696 ATF1 KLHL27 BAMBI VCF1 XK SRSF9 KATNBL1 CAMK4 ZNF197 CLEC12B VCPIP1 DEPTOR C18orf63 CERS1 LINC02693 SHROOM2 CIAPIN1 CARNMT1 DMRTC2 VSTM4 ITGAX CNTRL
PRUNE2 PHLPP2 FANCF TMEM119 GNPDA1 ZNF33B LPAR6 LUC7L MAL2 IPO13 ANKRD34B PER2 ZNF780A PRKG2 MUC13 ADTRP RAD18 BAG1 ATP6V1D HAO1 CEACAM5 TMEM167A KMT5B BIRC2 HAP1
HOXC4 CD69 FAM124B OXCT1 POM121C FHIP1A SRRM1 SYNCRIP POM121 BANK1 AMIGO2 SLC4A8 DDAH1 TMEM87A SDE2 RAD51B ALDH5A1 TRIM6-TRIM34 MATN3 LTBP1 HSD17B6 FYCO1 KEAP1 SLC25A48 NAV2
PDE5A PACRG RIMS2 TRIM34 DDX17 API5 TMEM64 DIDO1 NR3C1 ZC3H13 SPATA13 KITLG ZSWIM6 SLC34A2 METTL8 SLC38A9 TMPPE DNAAF10 FAM133B LYSMD2 PSMA1 AGT CDKL3 PACRGL ING1
UHRF2 PLA2G5 UNKL ANP32E SERINC1 WDR33 KIAA1217 SPATA6 TFRC GEMIN4 STOM PAIP1 CA8 RPL23A PROS1 UACA TRDMT1 ENPP4 PLXND1 MESD SYVN1 CREM RBIS C2CD4C DYNC1LI2
MMAB PLIN1 TPR ATXN1 MAP3K13 DHDDS ATG14 SPART S100A7A C17orf75 STMP1 IFNLR1 GBP6 PPM1A HSP90AA1 ARFIP2 TRIM47 PSMA2 CRTAP SLU7 MID2 LCMT2 CEPT1 RBFA WDR47
CRTAC1 MPZL2 CFAP65 AIRIM AFAP1L1 HNRNPK SLC11A1 RAB27B SPTA1 SNAP25 TPH2 SLC1A5 CLIC5 PLXNC1 PLVAP ZNF681 SLC31A1 KLRD1 PLD1 AIDA ERCC6 DPY19L3 SPARC HCFC1 HSF2
SLCO1B1 IGF1 LRRC7 NT5C1B TLCD4 PRKN GIT2 DENND4A FOXE1 DENND2C

Link: http://www.targetscan.org/cgi-bin/targetscan/vert_70/targetscan.cgi?mirg=hsa-miR-3117-5p
